Organism: Homo sapiens
Source: DisGeNET, all sources
Class: Neoplastic Process

Score 0.1 to 0.3 (1):
KIT

Score below 0.1, mostly text-mined (32):
IL2, IL4, DBA2, CASP9, CD72, CSF2, CTLA4, HDC, ICAM1, IDH2, IL2RA, IL6ST, IL13, ISG20, KRAS, KITLG, MMP9, NGF, NGFR, GNE, SERPINB6, SRSF2, TLR3, TP53, SLC5A6,
IL27RA, HS2ST1, LRPPRC, PLA2G2E, TET2, LMLN, LINC01194

Disease: Mast Cell Neoplasm
UMLS: C0334664
